GO term: ribosome assembly
Species: Bos taurus
Database: Gene Ontology annotations
Description: The aggregation, arrangement and bonding together of the mature ribosome and of its subunits.
Identifier: GO:0042255
Parent terms: is a membraneless organelle assembly; part of ribosome biogenesis
Child terms with annotated genes: ribosomal large subunit assembly (25); ribosomal small subunit assembly (14); cytosolic ribosome assembly (7); mitochondrial ribosome assembly (22)
Aspect: biological process
Evidence codes: IEA electronic annotation

Genes annotated directly: involved in, IEA (6):
EIF5, DHX37, EIF5B, EIF2A, DHX29, NIP7

Further genes annotated to more specific terms (47):
- ERAL1 (Era like 12S mitochondrial rRNA chaperone 1)
- RPS28 (ribosomal protein S28)
- MRTO4 (MRT4 homolog, ribosome maturation factor)
- RRS1 (ribosome biogenesis regulator 1 homolog)
- EFL1 (elongation factor like GTPase 1)
- GTPBP10 (GTP binding protein 10)
- RPL5 (ribosomal protein L5)
- NDUFAB1 (NADH:ubiquinone oxidoreductase subunit AB1)
- MTERF4 (mitochondrial transcription termination factor 4)
- METTL17 (methyltransferase like 17)
- MPV17L2 (MPV17 mitochondrial inner membrane protein like 2)
- NOA1A (nitric oxide associated 1 A)
- MCAT (malonyl-CoA-acyl carrier protein transacylase)
- RCC1L (RCC1 like)
- ZNF574 (zinc finger protein 574)
- MTG1 (mitochondrial ribosome associated GTPase 1)
- NOP53 (NOP53 ribosome biogenesis factor)
- RRP7 (ribosomal RNA processing 7 homolog)
- ABT1 (activator of basal transcription 1)
- RBFA (ribosome binding factor A)
- NOP2 (NOP2 nucleolar protein)
- F1MR01
- RPSA (ribosomal protein SA)
- BRIX1 (biogenesis of ribosomes BRX1)
- MRPS2 (mitochondrial ribosomal protein S2)
- METTL15 (methyltransferase like 15)
- XRCC5 (X-ray repair cross complementing 5)
- PWP2 (PWP2 small subunit processome component)
- RPF2 (ribosome production factor 2 homolog)
- MDN1 (midasin AAA ATPase 1)
- G3N1F5
- SBDS (SBDS ribosome maturation factor)
- MALSU1 (mitochondrial assembly of ribosomal large subunit 1)
- MRM2 (mitochondrial rRNA methyltransferase 2)
- NSUN4 (NOP2/Sun RNA methyltransferase 4)
- A0A3Q1LNR2
- A0AAA9TSS4
- BOP1 (BOP1 ribosomal biogenesis factor)
- DHX30 (DExH-box helicase 30)
- TUFM (Tu translation elongation factor, mitochondrial)
- MTG2 (mitochondrial ribosome associated GTPase 2)
- C1QBP (complement C1q binding protein)
- FASTKD2 (FAST kinase domains 2)
- EIF6 (eukaryotic translation initiation factor 6)
- NGRN (neugrin, neurite outgrowth associated)
- G3MYE2
- RPL10L (ribosomal protein L10 like)
